Transcription factor: IRX4 (iroquois homeobox 4)
Species: Homo sapiens
Database: ChEA3 tissue library, hematopoietic
Content: genes co-expressed with the factor in samples of this tissue

Co-expressed genes (300):
RP11-216N14.10, CDC37P1, REM1, HMGB1P17, TNFSF8, MOGS, OR2T33, CTD-2347I17.1, HMGN2P16, RP11-261B23.2, COG7, OR2T8, RP11-745A24.1, PPP2R3A, CFI, INPP1, SDE2, RPL31P52, SRGAP2C, GIMD1, FAM218A, GDF9, CTC-428G20.1, RPS29P20, RP11-108N13.1,
RP11-476B13.2, SEC24D, GBP1, GNAT2, PCGF2, GDF11, CROCCP4, GANC, RUFY1, RP11-568G11.4, SLC25A28, RP11-83M16.3, OR2T32P, NNT, RPS3AP29, RP11-9M16.3, SLCO3A1, ZNF600, LGALS4, IL27, VPS13D, BPIFA1, AL121578.7, ABR, CR848007.5,
EIF6, PLAT, ECEL1P3, RP11-756P10.1, TSPY12P, CR769776.3, RPS27P12, RP11-419L9.1, AP000351.13, RP11-630H24.4, RBMY2HP, RP3-344J20.1, PPP2R2DP1, CTD-3051L14.14, OR2K2, WASF5P, RP11-10F11.3, DNAJC27, PRKAB2, RP11-44K6.5, OR8X1P, PRSS41, RP13-75G22.1, RP11-66C24.1, TRIM51G,
SPATA31G1, DUX4L51, AL590762.7, RP11-635O16.1, C8B, AC004837.3, RP11-685B14.3, RP11-598G2.1, RARRES2P7, OR8B2, OR5B19P, ITGB1BP1, CYSTM1, SLC25A18P1, OR4A12P, SPACA4, ROBO3, ANKRD20A10P, RHOF, RP11-157K17.5, CTB-49A3.1, SYNDIG1L, EDDM3A, TMEM154, NR2F6,
RP11-331H2.3, ZNF140, UGT1A4, PTPN6, AC009947.5, IRX1P1, AC000077.2, OR2T10, RP11-63N3.2, CTB-47B8.5, RP11-20B24.3, GFI1B, FERP1, GAPDHP56, KCNA4, OR4X2, SLC12A5, AC138035.3, CACFD1, VN1R11P, MACO1, RP11-691N7.6, VIM2P, RP11-949J7.8, CHST13,
LMOD3, OR2B3, C3orf36, PBX2P1, MT4, NUP188, AC007204.3, RP11-573D15.1, MTCO1P31, CR392000.1, SEC14L1, HTR1DP1, TAS2R60, ZNF648, RBM4B, CTD-2350C19.5, MTND2P14, LLNLR-285B5.1, RP11-544M22.13, ZNF766, ADGRA1, PACS2, RNF7P1, PDCL2, PRSS22,
ERO1B, AVL9, HS3ST3A1, CYB561, SFN, MRPS5P3, TBK1, RP11-163O19.11, CHCHD2P1, NEK2P2, BRIP1, KRT17P1, LRRC4C, SMARCAD1, SYCP2, ALG3, TMEM232, GUCY2GP, OR7E2P, OTOP3, CDK9, OR2T12, RP11-857B24.2, PTHLH, OSBP,
GJB3, TNS4, KRT14, RP11-586D5.3, FGFBP1, CISD3, S100A14, RP11-618M23.1, SPICE1, RP11-989E6.13, PKP1, KIF16B, SAA1, KRT6A, KRT17, LAMB3, LAMC2, KRT5, KRT7, DHX9, KRT19, KRT6B, RP1-253B10.1, PAK2, SERPINB5,
C1DP3, CNGB3, RP11-756P10.7, CDIPTOSP, ITGB6, SAMD4A, CD200R1L, GPSM3, HELZ, C2orf78, CSN3, LCE3D, ITGB4, RPL17P40, SDC4, RP11-576C12.1, RP11-336N8.4, GAPDHP49, CTD-2119L1.1, ZG16B, S100A2, APOOP2, COL17A1, ADGRF4, TRIM29,
SLC8A2, ESS2, NLRP3P1, SAA2-SAA4, SLC28A1, TXLNA, ATP6V1G1P7, RP11-3J11.1, RP11-545A16.3, ERGIC3, LAMA3, SERPINB3, ELL2P1, OFD1P10Y, C1orf116, AC006987.6, RP11-313E19.1, RP11-458D21.5, IFNL2, TRIM13, RP11-126O22.3, FUCA1P1, PDE6G, SNAI2, MGAT4D,
EGFR, GLULP4, CKMT1A, KCNF1, DEFB105A, ASCC1, DHX15, S100A7, APOBEC3D, RP11-443I9.1, MARK2P11, BCKDHA, RP11-556I14.3, PCOLCE2, ERMN, RP11-648M2.1, ERLEC1, KRT18P40, ALDH1A3, RPL31P1, CKMT1B, CBLC, CLDN1, XPO6P1, POP4,
OR7E59P, RSPO4, RP11-547L9.1, ARHGEF33, FAM74A3, TPTE2P3, DHX8, CNGA3, PARVB, PERP, RP5-1132H15.2, SPRR1B, FRG1, RP11-557F20.2, CYP2AC1P, S100A12, RBM14-RBM4, DSP, FBXO21, NF1P4, REST, KLF5, SPRY2, AL365181.1, AC234582.1
